Organism: Homo sapiens
Source: Probes & Drugs

Targets (5):
- ALDH1A1 (aldehyde dehydrogenase 1 family member A1): biochemical pActivity 4.4
- KMT2A (lysine methyltransferase 2A): biochemical pActivity 5.4
- MAPT (microtubule associated protein tau): biochemical pActivity 5.95
- MEN1 (menin 1): biochemical pActivity 5.4
- RORC (RAR related orphan receptor C): biochemical pActivity 5.05

Compound: PD231309
